Organism: Homo sapiens
Source: DisGeNET, all sources
Class: Disease or Syndrome

Score 0.3 or more (13):
- NOTCH3 (notch receptor 3)
- TRPM8 (transient receptor potential cation channel subfamily M member 8)
- LRP1 (LDL receptor related protein 1)
- PRDM16 (PR/SET domain 16)
- TGFBR2 (transforming growth factor beta receptor 2)
- FHL5 (four and a half LIM domains 5)
- SUGCT (succinyl-CoA:glutarate-CoA transferase)
- ATP1A2 (ATPase Na+/K+ transporting subunit alpha 2)
- CALCA (calcitonin related polypeptide alpha)
- COL4A1 (collagen type IV alpha 1 chain)
- ESR1 (estrogen receptor 1)
- HTR2A (5-hydroxytryptamine receptor 2A)
- GABRQ (gamma-aminobutyric acid type A receptor subunit theta)

Score 0.1 to 0.3 (191):
HTR7, CACNA1A, MFN1, PRRT2, HTR1A, MEF2D, IL10, MT-CO2, OPA1, POLG, SLC1A3, TGFB1, ADARB2, CSNK1D, GABRG2, PIK3CA, NRP1, TREX1, ASTN2, TWNK, HPSE2, PHACTR1, ACVRL1, ADCYAP1, SLC25A4,
APP, FAS, BMPR1A, C4A, MPPED2, CCR1, COL1A1, COL3A1, COL5A1, COL5A2, COMT, DBH, ACE, DRD2, ENG, FBN2, FGFR3, FGFR2, GATA1, GATA2, GCDH, GDF2, GP1BA, GP1BB, GP9,
GRIN2A, MSH6, HLA-B, HTR1B, IL12A, IL12B, INPP5A, KCNA1, KCNQ2, KCNQ3, KRAS, EPCAM, SMAD3, SMAD4, MEFV, MLH1, MMP17, MSH2, MT-TC, MT-CO1, MT-CO3, MT-CYB, MTHFR, MT-ND1, MT-ND4,
MT-ND5, MT-ND6, MT-TF, MT-TH, MT-TK, MT-TL1, MT-TQ, MT-TS1, MT-TS2, MT-TV, MT-TW, MVK, MYD88, NDP, NF2, NFIX, NOS3, PDGFB, PGK1, PMS1, PMS2, PRKG1, RELA, RPL5, RPL11,
RPL15, RPL18, RPL26, RPL27, RPL35A, RPS7, RPS10, RPS15A, RPS17, RPS19, RPS20, RPS24, RPS26, RPS27, RPS28, RPS29, S100A12, SCN1A, SCN2A, SCN8A, SLC2A1, SLC6A4, SMARCB1, STAT4, STIM1,
MLX, TLR4, TNF, TNFRSF1A, TWIST1, VHL, KLRC4, KCNK5, PEX11B, WASL, BAZ1B, AIP, RABGAP1L, DNM1L, IRAG1, YAP1, CFDP1, NOP56, RPL35, POLG2, FAN1, WAPL, NEDD4L, LEPROTL1, AMACR,
ZMYND8, SH2B1, MLH3, SRPX2, RRM2B, PLCE1, MRPL37, ERAP1, ADA2, CNNM2, HJURP, WDR12, NMUR2, SLC24A3, MYORG, MARCHF4, RNF213, NLRC4, SEMA4A, DCLRE1C, ZFTA, SUV39H2, CARF, GPR101, TSR2,
ADAMTSL1, NLRP3, HAUS1, IL23R, CLVS1, VSTM4, ACSF3, RNASEH1, UBAC2, KCNK18, SLC6A19, PLCE1-AS1, IL12A-AS1, LINC01752, LINC02109, LINC02646

Score below 0.1, mostly text-mined (308):
HCRT, LTA, BDNF, GOLPH3, APOE, CRP, MAOA, TRPV1, TRPA1, AVP, RAMP1, ADCYAP1R1, KLF6, DUSP2, HTR1F, IL6, LEP, PGR, SLC6A3, VIP, PSMG1, MZB1, CNR1, EDNRA, F5,
GRIA1, GRIA3, HTR2C, INSR, NOS1, NOS2, PTGS2, TAC1, ADIPOQ, SPRTN, MTDH, AGT, DAO, DRD3, FAAH, HCRTR1, HLA-DRB1, HTR1D, KCNN3, OPRM1, P2RX7, POMC, PTX3, STX1A, VEGFA,
VWF, TSPAN2, CALCRL, PANX1, STIN2-VNTR, ALB, CACNA1C, CYP19A1, EDN1, FMR1, GABRA3, GC, GRIN2B, HCRTR2, HNMT, IAPP, ICAM1, KCNK2, MTHFD1, PON1, PRL, REN, SOD2, TYRP1, ASIC3,
TBPL1, HEPH, UTS2, MGLL, PART1, TPH2, RLS1, TSPAN33, MIR34A, MTCO2P12, AOC1, ACACA, ASIC1, ACHE, ADAR, ADARB1, ADH1B, ADRA2B, AGTR1, AKT1, AMELX, ANK3, APEX1, KLK3, AQP4,
ARR3, STS, ATP1A3, OPN1SW, BGN, C3, CACNA1E, CALCR, CASR, CAT, CAV2, CD14, ENTPD1, CD40, CD40LG, CES1, CLTA, COL4A2, CTLA4, CX3CR1, CXADR, CYP1A1, CYP2D6, DRD4, DRD5,
EDNRB, EPHB2, ERCC5, ESD, ESR2, ETFA, F2, F2RL1, F9, F11, FOXM1, FLNA, FOS, FSHR, GABRR1, GABRR2, GAD1, GCH1, OPN1MW, GEM, GNAO1, GNAS, GNB3, GPI, UTS2R,
GRIA2, GRIA4, GSTM1, GSTM2, GUCY2D, HFE, HLA-DQB1, HLA-DQB2, HTR5A, IFNG, IGF1, IL1A, IL1B, IL1RN, CXCL8, IL9, TNPO1, LBR, LDLR, LGALS3, LPA, MAOB, SMCP, MEIS1, MMP2,
MMP3, MMP9, MMP16, MTR, MTRR, MUC1, NGF, NNMT, NPY, NOTCH4, NRAS, NT5E, NTSR1, OGG1, OPRK1, P2RX3, P2RX4, PRDX1, ABCB1, PIK3CB, PIK3CD, PIK3CG, PLAG1, PNOC, PRKAR1A,
MAPK1, PRNP, PROS1, PTEN, PTPRC, RHAG, RNASE2, RYR2, S100B, CCL2, CCL4, SELL, SLC1A2, SLC20A2, SLCO1A2, SOD1, SPAST, SPG7, SPTAN1, SST, STATH, TGFBI, TH, THAS, TIMP2,
TNFRSF1B, TPH1, TYMS, VDR, VIPR1, VIPR2, WAS, XRCC1, XRCC3, NR4A3, SLC4A4, TNFSF10, ROCK2, NPEPPS, CCL4L2, KLK4, BMS1, NR1I3, TRIM13, AKR1A1, TRAF3IP2, NES, CYSLTR1, HPSE, ADRM1,
HRH3, VWA8, TBC1D9, SYNE1, MMD, BACE1, CA14, NBEA, ACAD8, IL37, REM1, PYCARD, CD274, PSAT1, AK3, GAL, CSAD, ISYNA1, ACSL5, KCNK10, PGPEP1, MOCOS, OLAH, IMPACT, PAG1,
ZKSCAN7, ZC4H2, AJAP1, RETN, CHMP1B, ZMIZ1, RPTOR, ACE2, P2RY12, MAPKAP1, ATP5MK, DCLK3, OPN4, EFHC1, RBM45, OR2AG1, TRPV3, PTCRA, GABRR3, ANKK1, MGR6, CCL4L1, MIR30A, ADHD1, MIR375,
MIR382, CXADRP1, OPN1MW2, CCR2, LINC01672, OPN1MW3, LOC107987479, LOC110806262

Disease: Migraine Disorders
UMLS: C0149931
